Organism: Danio rerio
Source: Alliance of Genome Resources disease annotations
Evidence codes: IEA electronic annotation

Associated genes (4):
- serpinb14 (serpin peptidase inhibitor, clade B (ovalbumin), member 14): implicated via orthology, IEA based on SERPINB8 (Hsa)
- serpinb1l1 (serpin peptidase inhibitor, clade B (ovalbumin), member 1, like 1): implicated via orthology, IEA based on SERPINB8 (Hsa)
- serpinb1l3 (serpin peptidase inhibitor, clade B (ovalbumin), member 1, like 3): implicated via orthology, IEA based on SERPINB8 (Hsa)
- zgc:173729 (zgc:173729): implicated via orthology, IEA based on SERPINB8 (Hsa)

Disease: peeling skin syndrome 5
A peeling skin syndrome that has material basis in homozygous mutation in the SERPINB8 gene on chromosome 18q22.1.
Identifier: DOID:0070524
Synonyms: PSS5; SERPINB8-RELATED CONDITION
Parent terms: is a peeling skin syndrome
